microRNA set: GUGUUCU
Species: Arabidopsis thaliana
Database: miEAA, miRBase Seed family mature

microRNAs (3):
- ath-miR398b-3p
- ath-miR398a-3p
- ath-miR398c-3p
